mmu-miR-744-5p
Mus musculus, RegNetwork

Targets (179):
Patj, Lalba, Ncoa3, Hoxc6, Khsrp, Sbno2, Trim46, Ca7, Tmem87a, Phf2, Cacna1g, Cd59b, Borcs6, Nck2, Upf1, Kpna6, Phldb3, Ngef, Csnk1d, Cnot6l, Tspyl2, Mlf2, Npas4, Dennd2b, Fam219a,
Rusc2, Dbn1, Tlcd3b, Pitx1, B4galt3, Ptms, Smim45, Ier5l, Vgf, Lypla2, Mll2, Eloa, Snta1, Zfp710, Ppp2ca, Otor, Kcnj12, Klc2, Cryba4, Sema4c, Chpf2, Rnf43, Vps37d, Pik3r2, Alg8,
Scn1b, Tob2, Lypd3, Dlx5, 4933409K07Rik, E2f7, Mapk3, Ppp1r10, Spsb4, Snx3, Zfp866, Barx1, Atxn7l3, Junb, Fndc5, Ccdc92, Scrt1, Vcam1, Ccdc106, Retnlg, Atn1, Tgfb1, Des, H2-Q10, Rela,
Ilk, Naa40, Gipc1, Disp3, Atxn2l, Pde5a, Tcf20, Plcb1, Sptbn4, D930048N14Rik, Ypel4, Camkk1, Setmar, Pigb, Bahd1, Grin1, Porcn, Rara, Abcc8, Hcn2, Fcsk, Tceal3, Arhgef9, Zhx2, Hmbox1,
Chrm1, Hoxa3, Tlx3, Faim, Calcoco1, Dmwd, Mmel1, Rpa2, BC055111, Ppp2r5c, Ptprm, Lrp3, Mmp24, Tmem143, Map3k11, Ccl21a, Pkdcc, Zc3h15, Nfix, Tmco5b, Ddhd1, Sbno1, Aspa, Nrgn, Tmem176b,
Dync1li1, Sncb, Tpm2, Pcdha11, Casz1, Ndst1, Uxt, Grn, Mpz, Itm2b, Sema4g, Pmf1, Tspan32, Cabcoco1, Phlda2, Ramp3, Tmem198, Usp19, Htatsf1, Rhobtb1, Zc3h12a, Brsk1, Gde1, Shisa6, Rrp9,
Camk2n2, Zfp385a, Hes3, Cnih2, Hoxb8, Ccl21c, Cyb5rl, Kdm6b, Usf2, Sec23b, Arrb2, Tmem161b, Ppfia3, Zfp827, Cox6b1, Wdr62, Ppp1r18, Zfhx2, Blcap, Prrg2, Adamts4, Stmn4, Cc2d1a, Slc7a10, Tubg1,
Exosc5, Slc35a4, Tln1, Acp7
